spermidine transmembrane transport
Escherichia coli K-12, Gene Ontology annotations

The process in which spermidine is transported across a membrane.

Identifier: GO:1903711
Parent terms: is a spermidine transport; is a polyamine transmembrane transport
Aspect: biological process
Evidence codes: EXP inferred from experiment; IBA biological aspect of ancestor; IDA direct assay; IMP mutant phenotype; NAS non-traceable author statement

Genes annotated directly (8):
- mdtI (multidrug/spermidine efflux pump membrane subunit MdtI): acts upstream of or within, IDA PMID:18039771; IMP PMID:18039771 | involved in, IDA PMID:18039771; IBA
- mdtJ (multidrug/spermidine efflux pump membrane subunit MdtJ): acts upstream of or within, IDA PMID:18039771; IMP PMID:18039771 | involved in, IDA PMID:18039771; IBA
- potA (spermidine preferential ABC transporter ATP binding subunit): acts upstream of or within, IDA PMID:1939142; EXP PMID:8366082; IMP PMID:8366082 | involved in, NAS PMID:11421274
- potB (spermidine preferential ABC transporter membrane subunit PotB): acts upstream of or within, IDA PMID:1939142; EXP PMID:8366082 | involved in, NAS PMID:11421274; IBA
- potC (spermidine preferential ABC transporter membrane subunit PotC): acts upstream of or within, IDA PMID:1939142; EXP PMID:8366082 | involved in, NAS PMID:11421274
- potD (spermidine preferential ABC transporter periplasmic binding protein): involved in, NAS PMID:11421274
- potH (putrescine ABC transporter membrane subunit PotH): involved in, IBA
- ydcU (putative ABC transporter membrane subunit YdcU): involved in, IBA

Complexes and other annotated entities (2):
- Spermidine ABC transporter complex: involved in, NAS PMID:11421274
- MdtIJ spermidine export complex: involved in, IDA PMID:18039771
